Organism: Homo sapiens
Source: Harmonizome dataset PFOCR Pathway Figure Associations 2024
Set type: pathway
Association: protein-pathway associations extracted from figures in published literature
Measurement: association by literature curation

Genes (19):
- CCL20 (C-C motif chemokine ligand 20)
- CXCL10 (C-X-C motif chemokine ligand 10)
- CXCL11 (C-X-C motif chemokine ligand 11)
- CXCL9 (C-X-C motif chemokine ligand 9)
- ICAM1 (intercellular adhesion molecule 1)
- IL17RC (interleukin 17 receptor C)
- IL6 (interleukin 6)
- JAK1 (Janus kinase 1)
- JAK2 (Janus kinase 2)
- KRT17 (keratin 17)
- PTGS2 (prostaglandin-endoperoxide synthase 2)
- S100A7 (S100 calcium binding protein A7)
- S100A8 (S100 calcium binding protein A8)
- STAT1 (signal transducer and activator of transcription 1)
- STAT3 (signal transducer and activator of transcription 3)
- TRADD (TNFRSF1A associated via death domain)
- TRAF2 (TNF receptor associated factor 2)
- TYK2 (tyrosine kinase 2)
- VCAM1 (vascular cell adhesion molecule 1)

Set: PMC11172960__F1
Signaling pathways in psoriasis pathogenesis in keratinocytes (Pathway Figure Optical Character Recognition, )
Study: PMC11172960
Link: https://pfocr.wikipathways.org/figures/PMC11172960__F1.html
